Organism: Canis lupus familiaris
Source: Gene Ontology annotations
Aspect: biological process
Evidence codes: IEA electronic annotation; ISS sequence or structural similarity

Genes annotated directly (4):
- P2RY12 (purinergic receptor P2Y12): involved in, IEA
- TRPV1 (transient receptor potential cation channel subfamily V member 1): involved in, ISS
- P2RY11 (purinergic receptor P2Y11): involved in, IEA
- P2RX4 (purinergic receptor P2X 4): involved in, IEA

GO term: cellular response to ATP
Any process that results in a change in state or activity of a cell (in terms of movement, secretion, enzyme production, gene expression, etc.) as a result of an ATP (adenosine 5'-triphosphate) stimulus.
Identifier: GO:0071318
Synonyms: cellular response to adenosine 5'-triphosphate; cellular response to adenosine triphosphate
Parent terms: is a response to ATP; is a cellular response to nitrogen compound; is a cellular response to oxygen-containing compound
